# optic nerve development (GO:0021554)

Organism: Danio rerio
Source: FishEnrichr library GO Biological Process GeneRIF Predicted zscore
Set type: genes predicted for the term from their co-expression with genes already linked to it

Genes (105):
acvr1l, ajuba, akap12b, amotl2a, apela, arf1, arf5, asb11, ascl1a, aspm, aurka, bmp2b, brd2a, cacna1aa, cacng2a, ccnd1, ccne1, cdc25b, cdk2, cdk9, cdkn1ca, cdt1, cenpw, cfdp1, chd7,
ctcf, cxcr4a, dbx1b, dcaf7, ddx39ab, dhfr, dkc1, dla, dld, dtl, dvl2, elavl1a, esco2, ezh2, fbl, fgfr1a, foxh1, gdf3, gpc4, gsc, gspt1l, has2, hcfc1a, hdac1, her5,
id1, lbr, mapk14a, mych, ncam1a, ncaph, nipblb, nr2f1a, nucleolin, nusap1, otpb, pak4, pbx4, pcdh18b, pcna, pias4a, pip5k1aa, plrg1, plxna2, pnrc2, pou5f3, prim1, rac1a, racgap1, rad21a,
rap1aa, rarab, ror2, ryk, sae1, sall4, six3a, slc43a1a, smarca4a, smo, snai1a, snu13b, snw1, sox19a, sox3, sox4a, sox5, ssrp1a, stm, tbx16, tdgf1, tnpo2a, tor1, ttk, uhrf1,
vangl2, vgll4l, vox, vrtn, wee1
